Organism: Rattus norvegicus
Source: Gene Ontology annotations
Aspect: biological process
Evidence codes: IBA biological aspect of ancestor; IEA electronic annotation; ISO sequence orthology; ISS sequence or structural similarity

Genes annotated directly (9):
- Prg3 (proteoglycan 3, pro eosinophil major basic protein 2): involved in, IEA; ISO
- Kmt2e (lysine methyltransferase 2E): involved in, IEA; ISO
- Camp (cathelicidin antimicrobial peptide): involved in, IEA; ISO
- Anxa1 (annexin A1): involved in, ISS; ISO
- F2rl1 (F2R like trypsin receptor 1): involved in, ISS; IEA; ISO
- Il18rap (interleukin 18 receptor accessory protein): acts upstream of or within, ISO
- Ctsg (cathepsin G): involved in, ISS; ISO
- Il15 (interleukin 15): involved in, ISS; IBA; ISO
- Il18 (interleukin 18): acts upstream of or within, ISO

Genes annotated directly: involved in, ISO (7):
Ccl5, Fcgr3a, Cxcl6, Prkcd, Traf3ip2, Cxcr2, Fcar

Further genes annotated to more specific terms (14):
- Anxa3 (annexin A3)
- Dnase1 (deoxyribonuclease 1)
- Dnase1l3 (deoxyribonuclease 1L3)
- Fcer1g (Fc epsilon receptor Ig)
- Gkn2 (gastrokine 2)
- Myd88 (MYD88, innate immune signal transduction adaptor)
- Myo1f (myosin IF)
- Scnn1b (sodium channel epithelial 1 subunit beta)
- Stx11 (syntaxin 11)
- Stxbp2 (syntaxin binding protein 2)
- Stxbp3 (syntaxin binding protein 3)
- Syk (spleen associated tyrosine kinase)
- Tyrobp (transmembrane immune signaling adaptor Tyrobp)
- Vamp7 (vesicle-associated membrane protein 7)

GO term: neutrophil activation
The change in morphology and behavior of a neutrophil resulting from exposure to a cytokine, chemokine, cellular ligand, or soluble factor.
Identifier: GO:0042119
Parent terms: is a granulocyte activation
Child terms with annotated genes: neutrophil activation involved in immune response (14)
